Organism: Candida dubliniensis CD36
Source: Gene Ontology annotations
Aspect: molecular function
Evidence codes: IEA electronic annotation

Genes annotated directly: enables, IEA (5):
BET2 BET4 CDC43 RAM1 RAM2

GO term: protein prenyltransferase activity
Catalysis of the covalent addition of an isoprenoid group such as a farnesyl or geranylgeranyl group via thioether linkages to a cysteine residue in a protein.
Identifier: GO:0008318
Parent terms: is a prenyltransferase activity; is a catalytic activity, acting on a protein
